Organism: Homo sapiens
Source: ChEA3, GTEx co-expression library
Content: the 300 genes whose expression follows the factor's most closely across GTEx samples

Co-expressed genes (300):
IGFBP7, KCNA5, FBLIM1, FMOD, TRABD2B, CD151, PDGFA, COL18A1, SMAD7, TBXA2R, CRIP2, NGF, GLIS2, PRDM16, ASPN, FOXC1, SDK1, PRKG1, TINAGL1, PCDHB11, SUSD5, MFGE8, FOXS1, LTBP1, FOXC2,
PCDHB8, OMD, HES4, ZFHX3, MSC-AS1, C1QTNF1, ZNF704, OGN, SLC25A34-AS1, COL14A1, C1QTNF2, MCAM, WTIP, LINC02544, CCDC8, HEY2, PCDHB7, NTF3, LTBP2, RNF180, UGGT2, PCDHB13, LGR6, LTBP3, CAVIN3,
PCDHB5, ST7, SPRY4, CMKLR1, ADAMTSL3, CRLF1, PIGT, PCDHB12, KCNK15, MAN2B2, LINC00670, RASL12, RGS3, SORBS2, ID3, PACSIN2, PCOLCE2, CDH13, CSDC2, FBLN5, GJA4, ENG, CALHM5, ITGA10, PPP1R14A,
BGN, ACADL, KCNK17, SMIM10, AEBP1, LDLRAD2, C11orf96, HAUS7, GRK5, FRZB, TAGLN, NOX4, LOXL1-AS1, LINC02398, PCDHB9, FRY, EOGT, STK38L, GPR20, ANTXR1, PMEPA1, TBX18, SCARF2, ADAMTS7, ACTA2,
CYB5R3, ART4, ECM2, ITGA11, IGFBPL1, PABPC4L, PTGIR, TGM2, ZNF676, CASC18, PLS3, JADE1, SLC12A4, EFEMP1, FOXL1, CSPG4, PDE3A, SMAD6, PTGIS, PCDHB15, CCDC3, COL21A1, HCCAT5, ITGA8, MYO1D,
TC2N, NTRK3, GATA6, C1orf54, RRAS, PCDHB6, CHPF, CPED1, JMJD8, ADRA2C, LOXL1, ARHGEF17, PRELP, ERLEC1, PLN, TMEM204, TBX2-AS1, TXNDC15, CCDC107, SH3RF3, MAFK, CLIC4, PKD2, VCAN, PPIC,
RSU1, FLNA, AOPEP, GXYLT2, PTPRG, PLA2G5, CNTN4, PRDM6, CREB3L2, RBMS3, CSRP2, KCNJ8, ITGB5, MINDY4, PAM, CRIP1, ESAM, SOD3, DAP, ITGAV, USP35, FREM1, SIX5, IGFBP2, COL4A4,
AMIGO2, GGTA1P, TASP1, FGF13-AS1, PCDHGA2, POGLUT3, PXDC1, COL4A2-AS1, GLG1, FSTL3, BCAM, ZBTB10, MXRA7, DNAJC10, ERG, TNFRSF11B, MRAP2, FHL5, ADAMTS10, KCNE4, TBX2, CHSY3, PLCE1, ROR1, KLHL26,
GULP1, EXT1, NBEAL1, LINC01611, MYH9, FGFR1, PARM1, GLT8D2, SKIL, VIPR2, LETR1, COL8A2, TMEM47, WWP2, EDNRA, SNURF, RGS5, CPXM2, C1QTNF5, LAMB2, ADCY6, NPR1, KCTD10, MFAP4, ELN,
DPY19L2, RCAN2, SMOC2, HACD1, LINC01615, LINC00310, MSC, ATP10A, GLP1R, RTL8B, HTR1B, SYNPO, TRAF5, INAFM2, ARFGAP3, LINC01600, ZNF362, PRDM11, EPHA3, IZUMO1R, LINC00316, ECE1, MSRB3, CRISPLD1, COL4A2,
GINM1, COL8A1, SYDE1, SBDSP1, BROX, PCSK7, ITGA3, PCDHB4, ST6GAL2, SULF1, SEC63, TNS1, RBM20, MGP, RAMP1, ESD, CA5B, MMP23B, PIWIL4, PLEKHH3, DSTN, EEF1AKMT3, NXPH3, ARHGEF39, LINC01449,
LDOC1, FCHSD2, BCOR, HYI, EFEMP2, NOTCH3, SEL1L, PNLIPRP1, P4HA2, PGF, RHBDF1, DACT3, CHST3, COL4A1, SLC16A12, MTUS2, SEC31A, MIPOL1, PABIR1, TMED7, GOLGA8T, CELA3A, ZNF208, PEAR1, CEL

Transcription factor: HEYL (hes related family bHLH transcription factor with YRPW motif like)
